hormone binding
Homo sapiens, Harmonizome dataset GO Molecular Function Annotations 2015

Interacting selectively and non-covalently with any hormone, naturally occurring substances secreted by specialized cells that affect the metabolism or behavior of other cells possessing functional receptors for the hormone. (Gene Ontology, GO_0042562)

Link: http://amigo.geneontology.org/amigo/term/GO:0042562
Set type: molecular function

Genes (65):
EDNRB, AR, PRLR, AVPR1A, GALR2, GHSR, ACVR1, GHR, UCN2, INHBA, HCRTR2, GIPR, SEC61B, MC4R, ALDH1A1, IDE, ACE2, CRHBP, ATP1A3, RXFP2, SHBG, CALCR, C2CD2L, OXTR, NRDC,
IGF1R, TTR, THRA, THRB, TSPO, MC1R, ALDH1A3, ADIPOR2, NPR2, MCHR1, INSR, CALR, ATP1A2, GHRHR, ATP1A1, AGTR2, CDH13, MAS1, CRHR1, EGFR, CTSH, AMHR2, PIK3R1, MTNR1A, ADIPOR1,
LHCGR, NR3C1, HCRTR1, HK3, CRYM, NPR3, NPR1, GALR3, SERPINA7, ECE1, MC5R, PTH1R, MC3R, GALR1, GCGR
